Compound: Isobavachromene
Species: Homo sapiens
Database: Probes & Drugs

Targets (5):
- ACHE (acetylcholinesterase (Yt blood group)): biochemical pActivity 4.77
- BCHE (butyrylcholinesterase): biochemical pActivity 5.46
- PTPN1 (protein tyrosine phosphatase non-receptor type 1): biochemical pActivity 4.13
- BACE1 (beta-secretase 1): biochemical pActivity 5.01
- ODC1 (ornithine decarboxylase 1): cellular pActivity 5.33
